GO term: sno(s)RNA-containing ribonucleoprotein complex
Species: Candida parapsilosis CDC317
Database: Gene Ontology annotations
Description: A ribonucleoprotein complex that contains an RNA molecule of the snoRNA family and associated proteins. Many are involved in a step of processing of rRNA molecules: cleavage, 2'-O-methylation, or pseudouridylation, but other RNA types can be targets as well. The majority fall into one of two classes, box C/D type or box H/ACA type, which are conserved across eukaryotes and archaea. Other members include the telomerase RNA and the ribonuclease MRP RNA.
Identifier: GO:0005732
Parent terms: is a ribonucleoprotein complex
Child terms with annotated genes: ribonuclease MRP complex (1)
Aspect: cellular component
Evidence codes: IEA electronic annotation

Genes annotated directly (2):
- CPAR2_202230 (RNA-binding snoRNP assembly protein): part of, IEA
- MPP10 (rRNA-processing protein): part of, IEA

Further genes annotated to more specific terms (1):
CPAR2_201750
